autosomal recessive nonsyndromic deafness 114
Xenopus tropicalis, Alliance of Genome Resources disease annotations

An autosomal recessive nonsyndromic deafness characterized by congenital profound sensorineural hearing loss that has material basis in homozygous or compound heterozygous mutation in the GRAP gene on chromosome 17p11.2.

Identifier: DOID:0111642
Synonyms: autosomal recessive deafness 114; DFNB114; hearing loss, autosomal recessive 114
Parent terms: is a autosomal recessive nonsyndromic deafness
Evidence codes: IEA electronic annotation

Associated genes (2):
- grap (GRB2 related adaptor protein): implicated via orthology, IEA based on GRAP (Hsa), drk (Dme)
- grb2 (growth factor receptor bound protein 2): implicated via orthology, IEA based on drk (Dme)
